Gene set: Colitis, Ulcerative
Species: Homo sapiens
Database: Harmonizome dataset CTD Gene-Disease Associations
Link: http://ctdbase.org/detail.go?type=disease&acc=MESH:D003093
Set type: disease
Association: gene-disease associations by manual literature curation
Measurement: association by literature curation

Genes (103):
STAT3 CASP3 NOD2 TNFSF15 GHRL CXCL8 HLA-DRB1 MPO SPHK1 IKZF1 PRDM1 IL23R ORMDL3 ICAM1 CCNY PTPN2 VCAM1 SLC26A3 CDH1 MASP2 IBD11 LTF MUC3A IL7R ARPC2
IL1R2 LSP1 ICOSLG FCGR2A DAP CCR6 IRF5 NKX2-3 HNF4A CDH3 MMP9 MST1 TNF RIPK2 KIF21B PSMG1 RELA CXCR1 CXCR2 IL1B JAK2 IL10 SLC11A1 GNA12 CCL20
IRGM IL18RAP LAMB1 DEFA6 CARD9 ECM1 DEFA5 IL17REL HERC2 IL12B NOS2 IL4 IL2 IL5 CXCL2 VEGFA NFKB1 TGFB1 IL12A IFNG IGF1 IL6 CCL2 NFE2L2 TIMP3
CSF2 NFKBIA IL1RN CDKN1A CXCL1 TIMP1 PTGS2 BAX MMP2 CCL3 IL1A BCL2 CYP3A4 STAT1 JUN ABCB1 MAPK3 CXCL10 MAPK1 NQO1 CCL11 IL3 CYCS IL13 TP53
ATF3 FN1 CAT
